Disease: basal cell carcinoma
Species: Saccharomyces cerevisiae S288C
Database: Alliance of Genome Resources disease annotations
Description: A skin carcinoma affecting basal cells.
Identifier: DOID:2513
Synonyms: Basal Cell Cancer; basal cell cancers; basal cell carcinoma of skin; basal cell carcinomas; basal cell epithelioma; Basal Cell Epitheliomas
Parent terms: is a skin carcinoma; is a Basal Cell Neoplasms
Evidence codes: IEA electronic annotation

Associated genes (4):
- YKU70 (ATP-dependent DNA helicase YKU70): marker via orthology, IEA based on XRCC6 (Hsa)
- OGG1 (8-oxoguanine glycosylase OGG1): marker via orthology, IEA based on OGG1 (Hsa)
- YKU80 (ATP-dependent DNA helicase YKU80): marker via orthology, IEA based on XRCC5 (Hsa)
- CLF1 (Clf1p): implicated via orthology, IEA based on CRNKL1 (Hsa)
